Organism: Gallus gallus
Source: Gene Ontology annotations
Aspect: biological process
Evidence codes: IEA electronic annotation

Genes annotated directly (2):
- PKD1 (polycystin 1, transient receptor potential channel interacting): involved in, IEA
- WNT11 (Wnt family member 11): involved in, IEA

Further genes annotated to more specific terms (1):
- OSR1 (odd-skipped related transciption factor 1)

GO term: mesonephric duct development
The process whose specific outcome is the progression of a mesonephric duct over time, from its initial formation to a mature structure. A mesonephric duct is a tube drains the mesonephros.
Identifier: GO:0072177
Synonyms: Wolffian duct development
Parent terms: is a mesonephric tubule development; is a nephric duct development
Child terms with annotated genes: mesonephric duct morphogenesis (1)
